GO term: meiotic cohesin complex
Species: Homo sapiens
Database: Gene Ontology annotations
Description: A cohesin complex that mediates sister chromatid cohesion during meiosis; has a subunit composition distinct from that of the mitotic cohesin complex.
Identifier: GO:0030893
Parent terms: is a cohesin complex
Aspect: cellular component
Evidence codes: IBA biological aspect of ancestor; IDA direct assay; IEA electronic annotation; ISS sequence or structural similarity; NAS non-traceable author statement

Genes annotated directly (7):
- SMC3 (structural maintenance of chromosomes 3): part of, IDA PMID:21242291; NAS PMID:32409525; IEA
- RAD21 (RAD21 cohesin complex component): part of, NAS PMID:32409525; IBA
- SMC1B (structural maintenance of chromosomes 1B): part of, IDA PMID:21242291; NAS PMID:32409525; IBA; IEA
- RAD21L1 (RAD21 cohesin complex component like 1): part of, NAS PMID:32409525; ISS; IBA
- REC8 (REC8 meiotic cohesin complex component): part of, NAS PMID:32409525; IBA; IEA
- SMC1A (structural maintenance of chromosomes 1A): part of, IDA PMID:21242291; IBA; IEA
- STAG3 (STAG3 cohesin complex component): part of, IDA PMID:21242291; NAS PMID:32409525; IBA
